medial cortex
Candida parapsilosis CDC317, Gene Ontology annotations

A medial cortical band overlaying the nucleus which acts as a landmark for contractile ring positioning and plays a role in cell cycle regulation.

Identifier: GO:0031097
Synonyms: medial ring
Parent terms: is a cell cortex region; part of cell division site
Child terms with annotated genes: medial cortex septin ring (5); medial cortical node (7)
Aspect: cellular component
Evidence codes: IEA electronic annotation

Genes annotated directly: located in, IEA (22):
RVS167, CAS4, SAC6, COF1, MOB1, MYO2, RVS161, BNI1, CPAR2_400520, SAC7, CDC3, PFY1, RHO1, KIN2, MYO1, WAL1, CPAR2_201560, CPAR2_205920, ARP2, MYO5, GIN4, BOI2

Further genes annotated to more specific terms (7):
CDC10, CDC12, HOF1, IQG1, MLC1, SEC2, SEP7
